syndromic microphthalmia 13
Danio rerio, Alliance of Genome Resources disease annotations

A syndromic microphthalmia characterized by colobomatous microphthalmia, microcephaly, short stature, and psychomotor retardation that has material basis in mutation in the HMGB3 gene on chromosome Xq28.

Identifier: DOID:0111811
Synonyms: colobomatous microphthalmia with microcephaly, short stature, and psychomotor retardation; MAINE MICROPHTHALMOS; MCOPS13; X-linked colobomatous microphthalmia-microcephaly-intellectual disability-short stature syndrome
Parent terms: is a X-linked monogenic disease; is a syndromic microphthalmia; is a microcephaly
Evidence codes: IEA electronic annotation

Associated genes (2):
- hmgb3a (high mobility group box 3a): implicated via orthology, IEA based on HMGB3 (Hsa)
- hmgb3b (high mobility group box 3b): implicated via orthology, IEA based on HMGB3 (Hsa)
